Gene list: Neurocutaneous melanosis
Species: Homo sapiens
Database: Enrichr library Rare Diseases AutoRIF ARCHS4 Predictions
Set type: genes associated with a disease
Resource: https://amp.pharm.mssm.edu/geneshot/

Genes (200):
CCL15-CCL14, AOC1, SEPTIN2, LGALS4, HPGD, GJB1, LRP5, DPEP1, TBC1D16, HNRNPA3, BTNL3, SPTAN1, SMO, SI, UBFD1, CDHR2, NOMO1, CFI, F2, NSD2, PANK3, ANPEP, FBXL19, GNB1, SERPINA5,
GUCA2B, DCHS1, CDX1, ARHGEF16, PLCG1, ALDOB, ATP1A1, UGT2A3, SLC39A14, NEURL1B, BAIAP2L2, ACE2, HUWE1, PTPN11, FMO5, HCFC1, MYO1A, SEC16B, VIL1, KHSRP, TJP2, MOGAT2, APP, CLCA1, CNOT1,
ERBB3, CTNNA1, SLC5A9, DAB2IP, SLC23A1, GUCY2C, NID1, NR1H4, EPS8L3, AGT, DGAT1, NOP9, FLT1, ENTPD5, TMEM253, SPTBN1, CDHR5, LMNB2, COL18A1, CDX2, SNRNP200, ZCCHC14, PAH, GTF3C1, CHD4,
CTNND1, PCK1, TAOK2, CLIP2, HNRNPUL1, NR1I2, ABL1, ILF3, SLC13A2, SCARB1, APOH, GCN1, C4A, SREBF2, GANAB, ITGA9, AP3D1, KHK, PHGR1, AFDN, ADGRA3, SELENON, CHP2, PTPRH, MISP,
TRIO, ACIN1, ZNF664, PTPRS, CYP4F2, APOB, COL4A2, G6PC1, HERC2, SH3PXD2B, A2M, MEGF8, TTYH3, ATRN, DDB1, MMP15, FAM168B, ENTPD8, CLRN3, RRBP1, GBA3, SLC22A23, ACE, TRRAP, TRIM28,
HSD11B2, ATN1, CDC42BPB, ITIH2, NAV2, SLC10A2, PCK2, LSS, CAPN5, CYP4F12, SLC39A5, XPNPEP2, MTTP, IGF2BP1, SMARCD1, MLEC, SFPQ, CREB3L3, HNRNPU, GTF2I, UBR4, ITLN2, BCAR1, GLUD1, C1orf115,
TM9SF3, ITIH3, NONO, HEPH, SLC6A19, USP22, SERPINF2, HDLBP, TF, C2, NHERF4, ARHGAP35, DOCK1, NFE2L1, PRRC2A, DHRS11, TMIGD1, AMBP, FGL1, SLC9A3, SASH1, PRAP1, DYNC1H1, PRRC2B, CES2,
SELENOP, GUCA2A, EFNB2, KDM3B, SLC7A9, NEO1, PLCB3, EPB41L2, SEMA4G, SLC2A2, DAG1, SLC17A4, ZC3H7B, FABP1, PRPF8, ISX, CANX, MGAT4B, SORT1, HNF4A, ALDH18A1, PKP4, HS6ST1, CTNNB1, MEP1A
